# peroxisomal matrix

Organism: Caenorhabditis elegans
Source: Gene Ontology annotations
Aspect: cellular component
Evidence codes: EXP inferred from experiment; IBA biological aspect of ancestor; IDA direct assay; IEA electronic annotation; ISS sequence or structural similarity

The volume contained within the membranes of a peroxisome; in many cells the matrix contains a crystalloid core largely composed of urate oxidase.

Genes annotated directly (5):
- acox-1.1 (Acyl-coenzyme A oxidase acox-1.1): located in, IDA PMID:20610393
- daao-1 (D-amino-acid oxidase): located in, EXP PMID:17140416; IEA
- ddo-1 (D-aspartate oxidase 1;FAD dependent oxidoreductase domain-containing protein): located in, ISS; IEA
- ddo-2 (D-aspartate oxidase 2): located in, ISS
- lonp-2 (Lon protease homolog 2, peroxisomal): located in, IEA

Genes annotated directly: is active in, IBA (10):
D2021.4 F41E6.5 F25E2.3 C37H5.13 ech-4 C17C3.1 mlcd-1 Y87G2A.2 C17C3.3 B0272.4

Identifier: GO:0005782
Synonyms: peroxisomal lumen
Parent terms: is a microbody lumen; part of peroxisome
